Organism: Mus musculus
Source: MSigDB 2026.2.Mm, GO molecular function

Members (17):
- Flvcr1 (feline leukemia virus subgroup C cellular receptor 1)
- Flvcr2 (feline leukemia virus subgroup C cellular receptor 2)
- Slc22a1 (solute carrier family 22 (organic cation transporter), member 1)
- Slc22a2 (solute carrier family 22 (organic cation transporter), member 2)
- Slc22a3 (solute carrier family 22 (organic cation transporter), member 3)
- Slc25a48 (solute carrier family 25, member 48)
- Slc35f2 (solute carrier family 35, member F2)
- Slc35f3 (solute carrier family 35, member F3)
- Slc35f4 (solute carrier family 35, member F4)
- Slc35f5 (solute carrier family 35, member F5)
- Slc35g3 (solute carrier family 35, member G3)
- Slc44a1 (solute carrier family 44, member 1)
- Slc44a2 (solute carrier family 44, member 2)
- Slc44a4 (solute carrier family 44, member 4)
- Slc44a5 (solute carrier family 44, member 5)
- Slc5a7 (solute carrier family 5 (choline transporter), member 7)
- Slc6a8 (solute carrier family 6 (neurotransmitter transporter, creatine), member 8)

Set: GOMF_CHOLINE_TRANSMEMBRANE_TRANSPORTER_ACTIVITY
choline transmembrane transporter activity
Exact source: GO:0015220
